Organism: Pseudomonas aeruginosa PAO1
Source: Gene Ontology annotations
Aspect: molecular function
Evidence codes: IEA electronic annotation

Genes annotated directly (1):
- PA5248 (hypothetical protein): enables, IEA

Further genes annotated to more specific terms (3):
PA3538 PA4358 PA3963

GO term: iron ion transmembrane transporter activity
Enables the transfer of iron (Fe) ions from one side of a membrane to the other.
Identifier: GO:0005381
Synonyms: iron cation channel activity; iron channel activity; iron transporter activity; transmembrane iron ion permease activity; transmembrane iron permease activity
Parent terms: is a transition metal ion transmembrane transporter activity
Child terms with annotated genes: ferric iron transmembrane transporter activity (1); ferrous iron transmembrane transporter activity (3)
